# PMC7985092 F2

Organism: Homo sapiens
Source: Enrichr library PFOCR Pathways 2023
Set type: genes read from a pathway figure of a published paper
Resource: https://pfocr.wikipathways.org/

Genes (18):
ELF3, FOS, IGFBP3, MTOR, IRS4, BAD, GRB2, IGF1R, INSR, IRS2, JUN, RUNX2, IGF1, ELK1, PDK1, IGF2, IRS1, IGFBP1

Study: PMC7985092
